Gene set: PMC8438179-DataSheet2.xlsx-TSA Up NeuroCoV Vs IIH monoMeta-Unnamed 1
Species: Homo sapiens
Database: Enrichr library Rummagene signatures
Study: PMC8438179
Set type: gene sets mined from supplementary tables of open-access papers
Resource: https://rummagene.com/

Labelled up (41):
- HEBP1 (heme binding protein 1)
- PLA2G15 (phospholipase A2 group XV)
- NCF2 (neutrophil cytosolic factor 2)
- ZFP36 (ZFP36 zinc finger CCCH-type)
- ALOX5 (arachidonate 5-lipoxygenase)
- RAB11FIP1 (RAB11 family interacting protein 1)
- RGS2 (regulator of G protein signaling 2)
- STK38 (serine/threonine kinase 38)
- ALOX5AP (arachidonate 5-lipoxygenase activating protein)
- SH3GLB2 (SH3 domain containing GRB2 like, endophilin B2)
- CSRP1 (cysteine and glycine rich protein 1)
- HBB (hemoglobin subunit beta)
- VAT1 (vesicle amine transport 1)
- SULT1A4 (sulfotransferase family 1A member 4)
- IL2RG (interleukin 2 receptor subunit gamma)
- CREG1 (cellular repressor of E1A stimulated genes 1)
- SULT1A3 (sulfotransferase family 1A member 3)
- PADI2 (peptidyl arginine deiminase 2)
- SRGN (serglycin)
- HSDL2 (hydroxysteroid dehydrogenase like 2)
- GLRX (glutaredoxin)
- S100A8 (S100 calcium binding protein A8)
- MGST3 (microsomal glutathione S-transferase 3)
- UCHL3 (ubiquitin C-terminal hydrolase L3)
- HBD (hemoglobin subunit delta)
- NAGK (N-acetylglucosamine kinase)
- HSPA1A (heat shock protein family A (Hsp70) member 1A)
- CTSW (cathepsin W)
- JUNB (JunB proto-oncogene, AP-1 transcription factor subunit)
- SAT1 (spermidine/spermine N1-acetyltransferase 1)
- GAS6 (growth arrest specific 6)
- CALM1 (calmodulin 1)
- GSN (gelsolin)
- STAB1 (stabilin 1)
- GNAI2 (G protein subunit alpha i2)
- SULT1A1 (sulfotransferase family 1A member 1)
- PRKACA (protein kinase cAMP-activated catalytic subunit alpha)
- C1QA (complement C1q A chain)
- SULT1A2 (sulfotransferase family 1A member 2)
- IER5 (immediate early response 5)
- GCA (grancalcin)
